Organism: Mus musculus
Source: Alliance of Genome Resources curated wild-type expression
Aspect: anatomical structure

Genes expressed here (1):
- Cdh2 (cadherin 2): (TS23, RNA in situ) PMID:21267068

Structure: C3 annulus fibrosus
Identifier: EMAPA:19424
Parent terms: is a annulus fibrosus; part of C3 intervertebral disc
